# neuroligin family protein binding

Organism: Danio rerio
Source: Gene Ontology annotations
Aspect: molecular function
Evidence codes: IBA biological aspect of ancestor

Binding to a member of the neuroligin protein family, neuronal cell surface proteins that mediate synapse formation.

Genes annotated directly: enables, IBA (4):
- nrxn1a (neurexin 1a)
- nrxn3b (neurexin 3b)
- nrxn3a (neurexin 3a)
- nrxn1b (neurexin 1b)

Identifier: GO:0097109
Parent terms: is a signaling receptor binding
